Organism: Homo sapiens
Source: Harmonizome dataset Pathway Commons Protein-Protein Interactions
Set type: interacting protein
Association: protein-protein associations from low-throughput or high-throughput protein-protein interaction data
Measurement: association by data aggregation

Genes (5):
- CCR10 (C-C motif chemokine receptor 10)
- CXCL13 (C-X-C motif chemokine ligand 13)
- CCL22 (C-C motif chemokine ligand 22)
- CCR7 (C-C motif chemokine receptor 7)
- UBC (ubiquitin C)

Gene list: CCL19
chemokine (C-C motif) ligand 19. This antimicrobial gene is one of several CC cytokine genes clustered on the p-arm of chromosome 9. Cytokines are a family of secreted proteins involved in immunoregulatory and inflammatory processes. The CC cytokines are proteins characterized by two adjacent cysteines. The cytokine encoded by this gene may play a role in normal lymphocyte recirculation and homing. It also plays an important role in trafficking of T cells in thymus, and in T cell and B cell migration to secondary lymphoid organs. It specifically binds to chemokine receptor CCR7. [provided by RefSeq, Sep 2014] (NCBI Entrez Gene Database, 6363)
Link: http://www.ncbi.nlm.nih.gov/gene/6363
